Organism: Homo sapiens
Source: Harmonizome dataset TargetScan Predicted Conserved microRNA Targets
Set type: microRNA
Association: target gene-microRNA associations predicted using conserved miRNA seed sequences
Measurement: association by computational motif search

Genes (142):
- MCCC2 (methylcrotonyl-CoA carboxylase subunit 2)
- MYORG (myogenesis regulating glycosidase)
- PPP3R1 (protein phosphatase 3 regulatory subunit B, alpha)
- TIMP1 (TIMP metallopeptidase inhibitor 1)
- NUAK1 (NUAK family kinase 1)
- ANK3 (ankyrin 3)
- PPARGC1B (PPARG coactivator 1 beta)
- KCNE3 (potassium voltage-gated channel subfamily E regulatory subunit 3)
- NKTR (natural killer cell triggering receptor)
- LINC01600 (long independently transcribed non-coding RNA 1600)
- GPAT4 (glycerol-3-phosphate acyltransferase 4)
- PCBP2 (poly(rC) binding protein 2)
- ROBO2 (roundabout guidance receptor 2)
- ZNF662 (zinc finger protein 662)
- CBFA2T2 (CBFA2/RUNX1 partner transcriptional co-repressor 2)
- FOXJ2 (forkhead box J2)
- RGS6 (regulator of G protein signaling 6)
- CEP85L (centrosomal protein 85L)
- MEIS1 (Meis homeobox 1)
- GTPBP1 (GTP binding protein 1)
- ELMO2 (engulfment and cell motility 2)
- ZYX (zyxin)
- TGM2 (transglutaminase 2)
- PURA (purine rich element binding protein A)
- NSG1 (neuronal vesicle trafficking associated 1)
- MED19 (mediator complex subunit 19)
- LASP1 (LIM and SH3 protein 1)
- ACTN4 (actinin alpha 4)
- RIMS4 (regulating synaptic membrane exocytosis 4)
- FBRS (fibrosin)
- DOK4 (docking protein 4)
- CUL4B (cullin 4B)
- REPS2 (RALBP1 associated Eps domain containing 2)
- NUP62 (nucleoporin 62)
- HYI (hydroxypyruvate isomerase (putative))
- TRIM3 (tripartite motif containing 3)
- ZFYVE1 (zinc finger FYVE-type containing 1)
- COLGALT1 (collagen beta(1-O)galactosyltransferase 1)
- SESTD1 (SEC14 and spectrin domain containing 1)
- CDR2L (cerebellar degeneration related protein 2 like)
- NEXMIF (neurite extension and migration factor)
- ANKIB1 (ankyrin repeat and IBR domain containing 1)
- CLASP2 (cytoplasmic linker associated protein 2)
- SH3KBP1 (SH3 domain containing kinase binding protein 1)
- SYNPO (synaptopodin)
- KIF1C (kinesin family member 1C)
- MCHR1 (melanin concentrating hormone receptor 1)
- H1-3 (H1.3 linker histone, cluster member)
- ZMIZ1 (zinc finger MIZ-type containing 1)
- AQP4 (aquaporin 4)
- IGLON5 (IgLON family member 5)
- NEK8 (NIMA related kinase 8)
- H2AC17 (H2A clustered histone 17)
- H2AC7 (H2A clustered histone 7)
- RTKN2 (rhotekin 2)
- H2AC18 (H2A clustered histone 18)
- H2AC19 (H2A clustered histone 19)
- H3C2 (H3 clustered histone 2)
- NUMBL (NUMB like endocytic adaptor protein)
- QTMAN (queuosine-tRNA mannosyltransferase)
- PRRT2 (proline rich transmembrane protein 2)
- H1-5 (H1.5 linker histone, cluster member)
- ZDHHC21 (zDHHC palmitoyltransferase 21)
- TCEANC2 (transcription elongation factor A N-terminal and central domain containing 2)
- H2AC8 (H2A clustered histone 8)
- H2BC21 (H2B clustered histone 21)
- SLC25A1 (solute carrier family 25 member 1)
- UBXN10 (UBX domain protein 10)
- SLC16A2 (solute carrier family 16 member 2)
- RNASE13 (ribonuclease A family member 13 (inactive))
- SLC4A5 (solute carrier family 4 member 5)
- VSTM2L (V-set and transmembrane domain containing 2 like)
- SMG6 (SMG6 nonsense mediated mRNA decay factor)
- IPMK (inositol polyphosphate multikinase)
- SEMA3G (semaphorin 3G)
- COL1A1 (collagen type I alpha 1 chain)
- H4C13 (H4 clustered histone 13)
- IFFO2 (intermediate filament family orphan 2)
- ATXN1L (ataxin 1 like)
- NKD1 (NKD inhibitor of Wnt signaling pathway 1)
- DMWD (DM1 locus, WD repeat containing)
- TFE3 (transcription factor binding to IGHM enhancer 3)
- KCNAB2 (potassium voltage-gated channel subfamily A regulatory beta subunit 2)
- PARVA (parvin alpha)
- FXR2 (FMR1 autosomal homolog 2)
- CNTFR (ciliary neurotrophic factor receptor)
- SP6 (Sp6 transcription factor)
- CLCF1 (cardiotrophin like cytokine factor 1)
- CHRDL1 (chordin like 1)
- TTC39C (tetratricopeptide repeat domain 39C)
- CCDC102A (coiled-coil domain containing 102A)
- RRP15 (ribosomal RNA processing 15 homolog)
- ULK1 (unc-51 like autophagy activating kinase 1)
- ARFIP2 (ARF interacting protein 2)
- CELF3 (CUGBP Elav-like family member 3)
- INHBB (inhibin subunit beta B)
- ALPK3 (alpha kinase 3)
- HIC2 (HIC ZBTB transcriptional repressor 2)
- FBXO41 (F-box protein 41)
- TRIM52 (tripartite motif containing 52)
- VSX2 (visual system homeobox 2)
- EPB41 (erythrocyte membrane protein band 4.1)
- GRID1 (glutamate ionotropic receptor delta type subunit 1)
- SPPL3 (signal peptide peptidase like 3)
- TRAF4 (TNF receptor associated factor 4)
- TNS2 (tensin 2)
- SCNN1A (sodium channel epithelial 1 subunit alpha)
- PRSS36 (serine protease 36)
- LMX1B (LIM homeobox transcription factor 1 beta)
- DNAJC5 (DnaJ heat shock protein family (Hsp40) member C5)
- GRIPAP1 (GRIP1 associated protein 1)
- DDR1 (discoidin domain receptor tyrosine kinase 1)
- ZKSCAN8 (zinc finger with KRAB and SCAN domains 8)
- REEP2 (receptor accessory protein 2)
- KLK10 (kallikrein related peptidase 10)
- SYNGAP1 (synaptic Ras GTPase activating protein 1)
- PPP2R5D (protein phosphatase 2 regulatory subunit B'delta)
- QKI (QKI, KH domain containing RNA binding)
- BMP7 (bone morphogenetic protein 7)
- GIGYF1 (GRB10 interacting GYF protein 1)
- RNF44 (ring finger protein 44)
- USB1 (U6 snRNA biogenesis phosphodiesterase 1)
- GNAT1 (G protein subunit alpha transducin 1)
- MYLK2 (myosin light chain kinase 2)
- CAPN6 (calpain 6)
- BCL2L1 (BCL2 like 1)
- SENP1 (SUMO specific peptidase 1)
- CACNA1E (calcium voltage-gated channel subunit alpha1 E)
- TXLNA (taxilin alpha)
- TSHZ2 (teashirt zinc finger homeobox 2)
- SH3TC2 (SH3 domain and tetratricopeptide repeats 2)
- ATOH8 (atonal bHLH transcription factor 8)
- MCTP2 (multiple C2 and transmembrane domain containing 2)
- MED29 (mediator complex subunit 29)
- AQP2 (aquaporin 2)
- FOSL2 (FOS like 2, AP-1 transcription factor subunit)
- CYB5R5 (cytochrome b5 reductase 5 (putative))
- ELFN2 (extracellular leucine rich repeat and fibronectin type III domain containing 2)
- FMNL3 (formin like 3)
- N4BP3 (NEDD4 binding protein 3)
- GATAD2B (GATA zinc finger domain containing 2B)
- BTBD3 (BTB domain containing 3)

Set: hsa-miR-1293
microRNA 1293. microRNAs (miRNAs) are short (20-24 nt) non-coding RNAs that are involved in post-transcriptional regulation of gene expression in multicellular organisms by affecting both the stability and translation of mRNAs. miRNAs are transcribed by RNA polymerase II as part of capped and polyadenylated primary transcripts (pri-miRNAs) that can be either protein-coding or non-coding. The primary transcript is cleaved by the Drosha ribonuclease III enzyme to produce an approximately 70-nt stem-loop precursor miRNA (pre-miRNA), which is further cleaved by the cytoplasmic Dicer ribonuclease to generate the mature miRNA and antisense miRNA star (miRNA*) products. The mature miRNA is incorporated into a RNA-induced silencing complex (RISC), which recognizes target mRNAs through imperfect base pairing with the miRNA and most commonly results in translational inhibition or destabilization of the target mRNA. The RefSeq represents the predicted microRNA stem-loop. [provided by RefSeq, Sep 2009] (NCBI Entrez Gene Database, 100302220)
Link: http://www.targetscan.org/cgi-bin/targetscan/vert_70/targetscan.cgi?mirg=hsa-miR-1293
